Organism: Candida albicans SC5314
Source: Gene Ontology annotations
Aspect: cellular component
Evidence codes: IBA biological aspect of ancestor; IDA direct assay; IEA electronic annotation

Genes annotated directly (3):
- BUB2 (Bub2p): located in, IEA | is active in, IBA
- KIN3 (serine/threonine protein kinase): located in, IEA | is active in, IBA
- TEM1 (Ras family GTPase): located in, IDA PMID:24973462; IEA

Genes annotated directly: located in, IEA (18):
CLB2, CAALFM_C111250WA, BUB1, SPC98, STU2, SOG2, DBF2, TUB4, MAD2, CAALFM_C600260WA, HRR25, CDC15, IQG1, SPC97, CAALFM_C112660WA, CMD1, CKA1, SMT3

Genes annotated directly: is active in, IBA (6):
ASK1 BFA1 DAD1 DAD2 DAM1 ESP1

Further genes annotated to more specific terms (5):
- CAALFM_C204740CA (uncharacterized protein)
- CAALFM_C307110WA (uncharacterized protein)
- CAALFM_CR04020CA (centrin)
- CDC28 (cyclin-dependent serine/threonine-protein kinase)
- MOB1 (Mob1p)

GO term: mitotic spindle pole body
The microtubule organizing center that forms as part of the mitotic cell cycle; functionally homologous to the animal cell centrosome.
Identifier: GO:0044732
Parent terms: is a spindle pole body
Child terms with annotated genes: central plaque of mitotic spindle pole body (1); half bridge of mitotic spindle pole body (4); inner plaque of mitotic spindle pole body (3); outer plaque of mitotic spindle pole body (2); old mitotic spindle pole body (9); new mitotic spindle pole body (5)
